GO term: mammary gland specification
Species: Mus musculus
Database: Gene Ontology annotations
Description: The regionalization process in which the mammary line is specified. The mammary line is a ridge of epidermal cells that will form the mammary placodes.
Identifier: GO:0060594
Parent terms: is a specification of animal organ identity; is a mammary gland formation
Aspect: biological process
Evidence codes: IGI genetic interaction; IMP mutant phenotype

Genes annotated directly (3):
- Fgf10 (fibroblast growth factor 10): acts upstream of or within, IGI with Gli3 PMID:16720875
- Gli3 (GLI-Kruppel family member GLI3): acts upstream of or within, IGI with Fgf10 PMID:16720875
- Pax3 (paired box 3): acts upstream of or within, IMP PMID:16720875
